Curated Gene Ontology annotations of one organism
Evidence codes: ISS sequence or structural similarity

mitochondrial inner membrane (cellular component, GO:0005743)
- MT-CYB (Cytochrome b): located in, ISS

Organism: Ptiloprora plumbea
